Phenotype: skeletal muscle contraction
Species: Danio rerio
Database: ZFIN single-gene phenotypes, by affected structure or process
Description: A process in which force is generated within skeletal muscle tissue, resulting in a change in muscle geometry. Force generation involves a chemo-mechanical energy conversion step that is carried out by the actin/myosin complex activity, which generates force through ATP hydrolysis. In the skeletal muscle, the muscle contraction takes advantage of an ordered sarcomeric structure and in most cases it is under voluntary control.
Identifier: GO:0003009
Parent terms: is a striated muscle contraction; part of musculoskeletal movement
Child terms with annotated genes: voluntary skeletal muscle contraction (8); involuntary skeletal muscle contraction (3)
Aspect: biological process

Genes whose perturbation gives this phenotype (23):
- ache (acetylcholinesterase (Yt blood group)): (disrupted) ache<tm205/tm205> ZDB-PUB-970210-34; (disrupted) ache<tm206/tm206> ZDB-PUB-970210-34; (disrupted) ache<tf222a/tf222a> ZDB-PUB-970210-34
- atp2a1 (ATPase sarcoplasmic/endoplasmic reticulum Ca2+ transporting 1): (disrupted) atp2a1<tm286/tm286> ZDB-PUB-970210-34; (disrupted) atp2a1<tc249a/tc249a> ZDB-PUB-970210-34; (disrupted) atp2a1<tp72x/tp72x> ZDB-PUB-970210-34; 5 more
- chata (choline O-acetyltransferase a): (disrupted) chata<tf247/tf247> ZDB-PUB-970210-34
- chrnd (cholinergic receptor nicotinic delta subunit): (arrested) chrnd<sb13/sb13> (TU) ZDB-PUB-131119-31
- col22a1 (collagen, type XXII, alpha 1): (decreased process quality) col22a1<zf3608/zf3608> (AB/TU) ZDB-PUB-220315-14; (decreased force) AB/TU + MO2-col22a1 ZDB-PUB-131119-10
- dbt (dihydrolipoamide branched chain transacylase E2): (disrupted) dbt<ti274/ti274> ZDB-PUB-970210-34; (disrupted) dbt<ti274/ti274> ZDB-PUB-111115-1
- ddx27 (DEAD-box helicase 27): (process quality) ddx27<zf3030/zf3030> ZDB-PUB-180711-10
- dmd (dystrophin): (decreased magnitude) dmd<cl100/cl100> ZDB-PUB-201123-10
- exp: (disrupted) exp<tu12/tu12> ZDB-PUB-970210-34
- fbxl22 (F-box and leucine rich repeat protein 22): (decreased process quality) WT + MO1-fbxl22 ZDB-PUB-120927-23
- gja2 (gap junction protein, alpha 2): (decreased magnitude) gja2<mi264/mi264> ZDB-PUB-111122-6
- glrbb (glycine receptor, beta b): (disrupted) glrbb<tf242/tf242> ZDB-PUB-970210-34; (disrupted) glrbb<ta86d/ta86d> ZDB-PUB-970210-34; (disrupted) glrbb<tu230/tu230> ZDB-PUB-970210-34; 5 more
- her: (increased frequency) her<ts299c/ts299c> ZDB-PUB-970210-34
- mylpfa (myosin light chain, phosphorylatable, fast skeletal muscle a): (decreased efficacy) mylpfa<oz30/oz30> (AB) ZDB-PUB-200728-9
- neb (nebulin): (decreased magnitude) neb<sa34628/sa34628> ZDB-PUB-240318-1; (decreased magnitude) neb<sa15371/sa15371> ZDB-PUB-240318-1; (decreased magnitude) neb<sa21475/sa21475> ZDB-PUB-240318-1; 2 more
- plod3 (procollagen-lysine, 2-oxoglutarate 5-dioxygenase 3): (disrupted) plod3<tz290/tz290> ZDB-PUB-970210-34; (disrupted) plod3<tv205a/tv205a> ZDB-PUB-970210-34; (disrupted) plod3<ts286/ts286> ZDB-PUB-970210-34
- rapsn (receptor-associated protein of the synapse, 43kD): (disrupted) rapsn<th26/th26> ZDB-PUB-970210-34
- rbfox1l (RNA binding fox-1 homolog 1, like): (decreased efficacy) AB + MO1-rbfox1l ZDB-PUB-150808-1
- rbfox2 (RNA binding fox-1 homolog 2): (decreased efficacy) AB + MO1-rbfox2 ZDB-PUB-150808-1
- roc: (amplitude) roc<tc239d/tc239d> ZDB-PUB-970210-34; (increased frequency) roc<tc239d/tc239d> ZDB-PUB-970210-34
- slc1a2b (solute carrier family 1 member 2b): (amplitude) slc1a2b<tk57/tk57> ZDB-PUB-970210-34; (increased frequency) slc1a2b<tk57/tk57> ZDB-PUB-970210-34
- unm_ta222b: (disrupted) unm_ta222b<ta222b/ta222b> ZDB-PUB-970210-34
- way: (increased frequency) way<ta85c/ta85c> ZDB-PUB-970210-34; (increased frequency) way<ta51x/ta51x> ZDB-PUB-970210-34

Further genes annotated to more specific terms (8):
chrna1, flii, gabra1, glra1, mybpc1, ryr1b, vcp, washc4
